Organism: Xenopus tropicalis
Source: Gene Ontology annotations
Aspect: biological process
Evidence codes: IEA electronic annotation; ISS sequence or structural similarity

Genes annotated directly (6):
- ddb2 (damage-specific DNA binding protein 2): acts upstream of or within, IEA
- rbx1 (ring-box 1, E3 ubiquitin protein ligase): acts upstream of or within, IEA
- eif2s1 (eukaryotic translation initiation factor 2 subunit alpha): acts upstream of or within, ISS
- aurkb (aurora kinase B): acts upstream of or within, ISS
- cops9 (COP9 signalosome subunit 9): acts upstream of or within, ISS
- cul4a (cullin 4A): acts upstream of or within, IEA

Further genes annotated to more specific terms (5):
- crip1 (cysteine-rich protein 1 (intestinal))
- ercc1 (excision repair cross-complementation group 1)
- opn5 (opsin 5)
- pold3 (polymerase (DNA-directed), delta 3, accessory subunit)
- xpa (xeroderma pigmentosum, complementation group A)

GO term: cellular response to UV
Any process that results in a change in state or activity of a cell (in terms of movement, secretion, enzyme production, gene expression, etc.) as a result of an ultraviolet radiation (UV light) stimulus. Ultraviolet radiation is electromagnetic radiation with a wavelength in the range of 10 to 380 nanometers.
Identifier: GO:0034644
Synonyms: cellular response to ultraviolet light stimulus; cellular response to ultraviolet radiation stimulus; cellular response to UV light stimulus; cellular response to UV radiation stimulus
Parent terms: is a response to UV; is a cellular response to light stimulus
Child terms with annotated genes: phototransduction, UV (1); UV-damage excision repair (3); cellular response to UV-B (1)
